microRNA set: Elg1 RFC-like complex (GO:0031391)
Species: Mus musculus
Database: miEAA, GO Annotations indirect mature

microRNAs (1):
- mmu-miR-136-5p
